Organism: Homo sapiens
Source: TFLink, small- and large-scale evidence

Targets (805):
AARS2, ABHD12, ABHD5, ABTB2, ACER3, ACSF3, ACTB, ACTG1, ACTL8, ADAP2, ADAT2, ADNP, AFF1, AFF3, AGBL5, AGK, AKAP8, AKIRIN2, AKR1C3, ALDH1L2, ALOX12, AMACR, AMD1, AMDHD2, ANGEL1,
ANKMY1, ANKRD18A, ANKRD18B, ANKRD20A4P, ANKRD31, ANKRD33B, ANO10, ANPEP, ANTKMT, ANXA9, AP3B1, AP4E1, APOL2, APRT, ARFIP2, ARHGAP22, ARHGAP4, ARHGDIA, ARHGEF1, ARID1A, ARID3A, ARL14EP, ARL6IP1, ARMCX5, ARRDC3,
ARSG, ASF1A, ASMTL, ATF4, ATP5F1A, ATXN2L, B3GALT4, BACH1, BAG2, BAIAP2, BAIAP3, BAP18, BCAR3, BCAS4, BCL7A, BCORL1, BEND3, BFAR, BIN1, BIN3, BMF, BMS1, BOLA1, BORCS5, BRWD1,
BSG, BTK, C11orf68, C11orf98, C15orf61, C1orf53, C2CD5, C5orf24, C6orf47, C6orf62, C8orf82, CA2, CALM1, CALM2, CALM3, CAPS2, CARS2, CBFA2T3, CCDC106, CCDC136, CCDC157, CCDC183, CCDC59, CCDC78, CCDC88A,
CCDC88B, CCDC97, CCNT1, CCT4, CD244, CD68, CDC25C, CDK12, CDK6, CDKL3, CDKN1A, CEBPA, CENPH, CENPU, CEP104, CEP128, CEP131, CEP170B, CEP57, CEP95, CFAP251, CFAP418, CFD, CFL1, CFLAR,
CHD2, CHD9, CHEK1, CHMP2A, CHRAC1, CHRNA3, CHTF8, CIRBP, CIZ1, CNOT6, COMMD1, COPB1, COPS7B, COTL1, COX20, COXFA4, COXFA4L3, CPNE8, CPSF1, CRIPAK, CRLS1, CSKMT, CSRNP2, CTNNB1, CUEDC1,
CUL4A, CUL7, CWC25, CXCR4, CYC1, CYP1B1, CYP2W1, DALRD3, DCPH1, DCUN1D2, DDIT3, DDIT4, DDX1, DDX18, DDX5, DDX60L, DEF6, DEGS1, DENND4B, DERPC, DFFB, DGAT1, DGKD, DHFR, DHX33,
DHX9, DIDO1, DIS3L2, DMAP1, DNAJB1, DNAJB14, DNAJB4, DOCK2, DOHH, DPCD, DPP8, DPP9, DPY19L4, DRAP1, DRG1, DRG2, DTWD1, DUS1L, DUSP1, DUSP2, DUSP22, DUSP6, EDC4, EEF1A1, EEF1AKMT1,
EEF1AKMT2, EEF2, EGR1, EIF1, EIF3D, EIF4A2, EIF4G2, ELAC1, EMC1, ENPP3, EOGT, EPC1, EPS15, ERCC1, ERLIN2, ETV5, EWSR1, EXD3, F2RL3, FADD, FAM107B, FAM178B, FAM227B, FAM53C, FAM76B,
FASN, FBXL4, FHL3, FLNA, FLOT1, FLOT2, FOXJ3, FOXN2, FPGS, FRA10AC1, FRG1, FRMPD1, FSCN1, FTL, FUS, G2E3, GABARAP, GADD45B, GAK, GAPDH, GARS1, GAS7, GATAD2A, GBA1, GEMIN6,
GEMIN8, GGNBP2, GNB2, GNPDA2, GOLGA7, GPAA1, GPN2, GRK6, GSDMD, GSK3B, GSTA4, GSTCD, GTF2A1, GTF2A2, GTF2IRD1, GTF3C3, GTF3C6, H1-10, H1-2, H1-5, H2AC11, H2AC21, H2AX, H2AZ1, H2BC11,
H2BC12, H2BC13, H2BC15, H2BC18, H2BC21, H2BC4, H3-3A, H3C1, H4C1, H6PD, HBS1L, HEATR5A, HERPUD1, HIRA, HMGB2, HNRNPAB, HNRNPM, HOOK3, HSH2D, HSP90AB1, HSPA6, HTR5A, IBA57, ICAM1, ID2,
IER3, IER5, IGHMBP2, IGLV6-57, IKZF1, IL10RB, IL17C, IMPDH2, INAFM1, ING1, INPP5E, INTS12, INTS6, IPO4, IRF8, IRS2, ISG20, ITGB2, ITPR1, JADE1, JMJD8, JPT1, JRK, JSRP1, JUNB,
JUND, KAT6A, KATNBL1, KAZALD1, KCNH1, KCNJ2, KCNN2, KCNN3, KCTD6, KDM3B, KDM4A, KDM4B, KIAA0319L, KIF22, KIF3B, KLF13, KLF6, KLF7, KLHL20, KMT2A, KMT5B, KNL1, KNTC1, KRABD2, KRABD5,
KXD1, LAMA5, LATS1, LIG1, LITAF, LNPEP, LRP12, LRP3, LRRC1, LRRC14, LRRC37A3, LRRC59, LRRC74B, LRSAM1, LSM14A, LTA4H, LTBP3, MAML2, MAML3, MAP2, MAP3K8, MAP4K4, MARCHF6, MARCHF7, MAT2A,
MBD3L1, MBD6, MBP, MCCC1, MCRIP2, MCTP1, MDC1, MED16, MED23, MED4, MEPCE, METTL25, METTL26, MFAP4, MFSD11, MGRN1, MICU2, MIDN, MIS18BP1, MKNK2, MMP17, MPDU1, MRPL21, MRPL34, MRPL40,
MRPS15, MRPS18B, MSH3, MTDH, MTF2, MTRES1, MTUS2, MYBBP1A, MYBPH, MYC, MYEOV, MYNN, MYO5B, NABP1, NADK, NAT14, NBPF26, NCALD, NCAM2, NCBP3, NCDN, NCF4, NCLN, NCOA3, NDRG1,
NDST2, NDUFA11, NDUFAF3, NDUFC1, NDUFC2, NDUFC2-KCTD14, NDUFS7, NFE2L2, NFKBIA, NLRX1, NME1, NME2, NME4, NMUR1, NOP53, NOP56, NOTCH1, NOTUM, NOXA1, NPC1, NPM1, NR3C1, NSFL1C, NSL1, NSMAF,
NSUN4, NUDT3, NUF2, NUFIP2, NUMBL, NXF1, NYAP1, OARD1, OAZ1, OCSTAMP, ODC1, OGT, PABPC1, PABPC4, PARN, PARP1, PARP8, PARVG, PCBP2, PCID2, PCTP, PDCD10, PDCD6, PDE2A, PDE4C,
PDE6D, PEX3, PEX39, PHC3, PHF11, PHLDA1, PHLDA2, PHYHIP, PI16, PIEZO1, PIGG, PIGO, PIP4P2, PITPNC1, PKNOX2, PLAUR, PLCG2, PLCH2, PLEKHG2, PLXDC1, PMEL, POFUT3, POLD1, POLDIP3, POLG,
POLL, POLR2A, POLR2C, POLR3E, POLR3H, POM121, PPA2, PPARD, PPCDC, PPEF1, PPP1R10, PPP1R15A, PPP1R3B, PPP2R2A, PPP2R5C, PPP6R1, PRDX1, PRKCB, PRKCZ, PRMT2IP, PROK2, PRR27, PRRC2B, PSCA, PSMD9,
PTAR1, PTEN, PXK, QKI, RAB11FIP1, RAB14, RAB18, RAC2, RAD23A, RAPGEF1, RAPGEF6, RBBP5, RC3H1, RCOR3, RDH5, REEP3, REPIN1, RERE, RETNLB, REV3L, RGS3, RGS5, RHBDD3, RHEX, RILP,
RING1, RIPK2, RMND1, RNASEH2B, RNF149, RNF170, RNF183, RNF186, RNF187, RNF220, RNF44, RPL12, RPL13A, RPL18, RPL24, RPL3, RPL30, RPL36, RPL36A, RPL36A-HNRNPH2, RPL5, RPLP1, RPS12, RPS15A, RPS16,
RPS17, RPS2, RPS20, RPS26, RPS27, RPS7, RRS1, RSRC2, RUNX1, RWDD3, S100A2, SACM1L, SAMD4B, SAP18, SARDH, SAT1, SBF2, SCAMP3, SCRIB, SCRT1, SEC14L1, SEC24C, SEMA4D, SERINC5, SERPINB1,
SERPINI1, SF3A1, SH3BP1, SH3BP2, SH3GL1, SH3TC1, SHANK1, SIGLEC6, SIRAL2, SIRT1, SIRT7, SKP1, SLC16A3, SLC1A5, SLC20A1, SLC27A1, SLC36A4, SLC37A2, SLC38A2, SLC39A3, SLC3A2, SLC48A1, SLC66A3, SLC67A1, SLC7A5,
SLC7A6, SLC8A2, SLC9A1, SLC9D1, SMARCD2, SMCHD1, SMIM8, SMURF2, SNAI1, SNRPB2, SNX18, SORBS3, SPECC1, SPHK2, SPIDR, SPPL2A, SPRED2, SPTAN1, SQSTM1, SRRM3, SRSF2, SRSF7, SSBP2, ST20, ST6GALNAC6,
STAT1, STAU2, STING1, STK35, STT3B, STX18, SUN2, SUPT20H, SUPT4H1, SUPT5H, SYCE2, SYNCRIP, TAF1C, TAF2, TAF4, TAFA2, TAGLN2, TARS3, TATDN3, TBC1D10A, TBL3, TCEA1, TCF4, TCTN3, TDRD7,
TEFM, TET2, TFEB, TFRC, TGFBR2, TGOLN2, TIGD6, TIMM10B, TIPARP, TJP3, TLR9, TM7SF2, TM7SF3, TMCO4, TMEM123, TMEM175, TMEM184A, TMEM221, TMEM223, TMEM230, TMEM242, TMEM267, TMEM41A, TMEM50B, TMSB4X,
TMX4, TNFAIP3, TNFRSF10A, TNFRSF10D, TNFRSF11A, TNFSF13B, TNFSF9, TNRC6C, TOB1, TOB2, TOR1AIP1, TP73, TPI1, TRABD2A, TRAF7, TRAPPC5, TRDMT1, TRIM25, TRIM8, TRMO, TRPC4AP, TRPM2, TRPV3, TSPOAP1, TTC7A,
TTLL12, TUBA1B, TUBA1C, TUBB, TUBB4B, TXLNA, TXNIP, UBA2, UBAC2, UBB, UBE2B, UBE2D3, UBE2L5, UBE2S, UBE3D, UPF3A, USE1, USP15, USP3, USP4, USP42, UTP4, UTP6, UVSSA, UXS1,
VANGL1, VARS1, VASP, VPS13D, VPS26C, VPS28, VPS36, VPS37D, VPS51, VPS9D1, VRK2, VSIR, WDFY1, WDR1, WDR11, WDR74, WWP1, YAP1, YPEL3, YWHAZ, ZBP1, ZBTB35, ZBTB37, ZBTB4, ZC3H12A,
ZCCHC4, ZCWPW1, ZFAND2A, ZFP62, ZMIZ2, ZNF101, ZNF107, ZNF143, ZNF276, ZNF337, ZNF426, ZNF506, ZNF513, ZNF517, ZNF527, ZNF529, ZNF558, ZNF706, ZNF721, ZNF77, ZNF775, ZNF786, ZNF805, ZNF839, ZNF84,
ZNF846, ZNF888, ZNFX1, ZSCAN31, ZSWIM9

Transcription factor: CHAF1B (chromatin assembly factor 1 subunit B)
